3-oxoacyl-[acyl-carrier-protein] synthase activity
Candida dubliniensis CD36, Gene Ontology annotations

Catalysis of the reaction: acyl-[acyl-carrier protein] + malonyl-[acyl-carrier protein] = 3-oxoacyl-[acyl-carrier protein] + CO2 + [acyl-carrier protein].

Identifier: GO:0004315
Synonyms: 3-oxoacyl-[acyl-carrier protein] synthase activity; 3-oxoacyl-ACP synthase activity; ketoacyl-ACP synthase activity
Parent terms: is a acyltransferase activity, transferring groups other than amino-acyl groups
Aspect: molecular function
Evidence codes: IEA electronic annotation

Genes annotated directly (1):
- CEM1 (fatty acid synthase): enables, IEA
